Organism: Mus musculus
Source: Gene Ontology annotations
Aspect: biological process
Evidence codes: IMP mutant phenotype

Genes annotated directly (1):
- Rac1 (Rac family small GTPase 1): acts upstream of or within, IMP (occurs in organ of Corti) PMID:20016102

Further genes annotated to more specific terms (21):
- Kcna2 (potassium voltage-gated channel, shaker-related subfamily, member 2)
- Pantr2 (POU domain, class 3, transcription factor 3 adjacent noncoding transcript 2)
- Hoxa1 (homeobox A1)
- Hoxb1 (homeobox B1)
- Egr2 (early growth response 2)
- Dll1 (delta like canonical Notch ligand 1)
- Hspa5 (heat shock protein family A (Hsp70) member 5)
- Nrp1 (neuropilin 1)
- Dab1 (disabled 1)
- Sema3f (sema domain, immunoglobulin domain (Ig), short basic domain, secreted, (semaphorin) 3F)
- Nrp2 (neuropilin 2)
- Sema3a (sema domain, immunoglobulin domain (Ig), short basic domain, secreted, (semaphorin) 3A)
- Usp9x (ubiquitin specific peptidase 9, X chromosome)
- Pax2 (paired box 2)
- Kif14 (kinesin family member 14)
- Dmd (dystrophin, muscular dystrophy)
- Bmpr1a (bone morphogenetic protein receptor, type 1A)
- Plxna3 (plexin A3)
- Tfap2a (transcription factor AP-2, alpha)
- Hoxb2 (homeobox B2)
- Plxna4 (plexin A4)

GO term: anatomical structure arrangement
The process that gives rise to the configuration of the constituent parts of an anatomical structure. This process pertains to the physical shaping of a rudimentary structure. Anatomical structures can be macroscopic such as a carpel, or microscopic such as an acrosome.
Identifier: GO:0048532
Synonyms: anatomical structure structural organization; organization of an anatomical structure; structural organization
Parent terms: is a developmental process; part of anatomical structure morphogenesis
Child terms with annotated genes: optic cup structural organization (1); hindbrain structural organization (2); cerebellum structural organization (2); rhombomere structural organization (1); cranial nerve structural organization (13); cerebellar granular layer structural organization (1); cerebellar Purkinje cell layer structural organization (2); cerebellar cortex structural organization (4); mesoderm structural organization (1)
